GO term: post-Golgi vesicle-mediated transport
Species: Macaca mulatta
Database: Gene Ontology annotations
Description: The directed movement of substances from the Golgi to other parts of the cell, including organelles and the plasma membrane, mediated by small transport vesicles.
Identifier: GO:0006892
Synonyms: post-Golgi transport
Parent terms: is a Golgi vesicle transport
Child terms with annotated genes: Golgi to plasma membrane transport (43); Golgi to endosome transport (13); Golgi to vacuole transport (24)
Aspect: biological process
Evidence codes: IBA biological aspect of ancestor; IEA electronic annotation

Genes annotated directly (6):
- SORCS1 (sortilin related VPS10 domain containing receptor 1): involved in, IBA
- MYO1B (myosin IB): involved in, IEA
- RP2 (RP2 activator of ARL3 GTPase): involved in, IBA; IEA
- SORL1 (sortilin related receptor 1): involved in, IBA; IEA
- RABIF (RAB interacting factor): involved in, IBA
- MYO5A (myosin VA): involved in, IEA

Further genes annotated to more specific terms (75):
- ANK3 (ankyrin 3)
- ANKFY1 (ankyrin repeat and FYVE domain containing 1)
- AP1AR (adaptor related protein complex 1 associated regulatory protein)
- AP1G1 (adaptor related protein complex 1 subunit gamma 1)
- AP1G2 (adaptor related protein complex 1 subunit gamma 2)
- AP1M1 (adaptor related protein complex 1 subunit mu 1)
- AP1M2 (adaptor related protein complex 1 subunit mu 2)
- AP2M1 (adaptor related protein complex 2 subunit mu 1)
- AP3B1 (adaptor related protein complex 3 subunit beta 1)
- AP3B2 (adaptor related protein complex 3 subunit beta 2)
- AP3D1 (adaptor related protein complex 3 subunit delta 1)
- AP3M1 (adaptor related protein complex 3 subunit mu 1)
- AP3M2 (adaptor related protein complex 3 subunit mu 2)
- AP3S1 (adaptor related protein complex 3 subunit sigma 1)
- AP3S2 (adaptor related protein complex 3 subunit sigma 2)
- AP4M1 (adaptor related protein complex 4 subunit mu 1)
- ARFGEF2 (ADP ribosylation factor guanine nucleotide exchange factor 2)
- ARFRP1 (ADP ribosylation factor related protein 1)
- BLZF1 (basic leucine zipper nuclear factor 1)
- CCDC22 (coiled-coil domain containing 22)
- CCDC91 (coiled-coil domain containing 91)
- CCDC93 (coiled-coil domain containing 93)
- CEP19 (centrosomal protein 19)
- CLN3 (CLN3 lysosomal/endosomal transmembrane protein, battenin)
- COMMD1 (copper metabolism domain containing 1)
- CORO7 (coronin 7)
- DOP1A (DOP1 leucine zipper like protein A)
- DOP1B (DOP1 leucine zipper like protein B)
- EHD3 (EH domain containing 3)
- EPS15 (epidermal growth factor receptor pathway substrate 15)
- EXOC1 (exocyst complex component 1)
- EXOC2 (exocyst complex component 2)
- EXOC4 (exocyst complex component 4)
- EXOC6 (exocyst complex component 6)
- EXOC6B (exocyst complex component 6B)
- EXOC8 (exocyst complex component 8)
- GAK (cyclin G associated kinase)
- GBF1 (golgi brefeldin A resistant guanine nucleotide exchange factor 1)
- GGA1 (golgi associated, gamma adaptin ear containing, ARF binding protein 1)
- GGA2 (golgi associated, gamma adaptin ear containing, ARF binding protein 2)
- GGA3 (golgi associated, gamma adaptin ear containing, ARF binding protein 3)
- GOLGA4 (golgin A4)
- GOLGA7 (golgin A7)
- GOLPH3 (golgi phosphoprotein 3)
- GOLPH3L (golgi phosphoprotein 3 like)
- IGF2R (insulin like growth factor 2 receptor)
- KLHL20 (kelch like family member 20)
- LAPTM5 (lysosomal protein transmembrane 5)
- LLGL1 (LLGL scribble cell polarity complex component 1)
- LLGL2 (LLGL scribble cell polarity complex component 2)
- M6PR (mannose-6-phosphate receptor, cation dependent)
- NSF (N-ethylmaleimide sensitive factor, vesicle fusing ATPase)
- OPTN (optineurin)
- PHAF1 (phagosome assembly factor 1)
- PREPL (prolyl endopeptidase like)
- RAB11FIP3 (RAB11 family interacting protein 3)
- RAB13 (RAB13, member RAS oncogene family)
- RAB14 (RAB14, member RAS oncogene family)
- RAB26 (RAB26, member RAS oncogene family)
- RAB31 (RAB31, member RAS oncogene family)
- RAB34 (RAB34, member RAS oncogene family)
- RABEP1 (rabaptin, RAB GTPase binding effector protein 1)
- RBSN (rabenosyn, RAB effector)
- SEC16A (SEC16 homolog A, endoplasmic reticulum export factor)
- SORT1 (sortilin 1)
- SPTBN1 (spectrin beta, non-erythrocytic 1)
- STEAP2 (STEAP2 metalloreductase)
- STXBP5 (syntaxin binding protein 5)
- STXBP5L (syntaxin binding protein 5L)
- SYS1 (SYS1 golgi trafficking protein)
- VAMP5 (vesicle associated membrane protein 5)
- VAMP7 (vesicle associated membrane protein 7)
- VPS35L (VPS35 endosomal protein sorting factor like)
- VTI1A (vesicle transport through interaction with t-SNAREs 1A)
- VTI1B (vesicle transport through interaction with t-SNAREs 1B)
